hepatocyte growth factor receptor binding
Gallus gallus, Gene Ontology annotations

Binding to an hepatocyte growth factor receptor.

Identifier: GO:0005171
Synonyms: HGF receptor binding
Parent terms: is a growth factor receptor binding
Aspect: molecular function
Evidence codes: IEA electronic annotation

Genes annotated directly (1):
- GLMN (glomulin, FKBP associated protein): enables, IEA
